# decreased RNA level during cellular response to copper ion starvation during vegetative growth

Organism: Schizosaccharomyces pombe
Source: PomBase single-locus phenotype annotations

A cell phenotype observed in the vegetative growth phase of the life cycle in which the amount of RNA measured in a cell during a cellular response to copper ion starvation is lower than normal. Total RNA or a specific RNA may be affected.

Genes whose perturbation gives this phenotype (3):
- cuf1 (Cu-sensing transcription factor Cuf1): cuf1delta (deletion, transcript expression level) PMID:12244050
- ctr6 (Cu transporter Ctr6): ctr6+ (wild_type, Overexpression, transcript expression level) PMID:12244050
- pho7 (transcription factor Pho1): pho7delta (deletion, transcript expression level) PMID:23231582

Identifier: FYPO:0003280
Synonyms: decreased RNA level during cellular response to copper ion depletion during vegetative growth; decreased RNA level during cellular response to copper ion deprivation during vegetative growth; decreased RNA level during cellular response to copper starvation during vegetative growth; decreased RNA level during copper ion starvation; decreased transcript level during cellular response to copper ion starvation during vegetative growth; reduced RNA level during cellular response to copper ion starvation during vegetative growth
Parent terms: is a decreased RNA level during vegetative growth; is a altered RNA level during cellular response to copper ion starvation during vegetative growth
Child terms with annotated genes: RNA absent from cell during cellular response to copper ion starvation (1); decreased RNA level during cellular response to copper ion starvation during spore germination (1)
